Organism: Rattus norvegicus
Source: Rat Genome Database, Mammalian Phenotype annotations

Genes whose perturbation gives this phenotype (3):
- Gja3 (gap junction protein, alpha 3): PMID:16271086
- Gja8 (gap junction protein, alpha 8): PMID:12356818; PMID:18470322
- Cdkn1b (cyclin-dependent kinase inhibitor 1B): PMID:30893315

Phenotype: cataract
complete or partial opacity of the lens
Identifier: MP:0001304
Synonyms: cataracts; cataracts/ lens opacity; lens opacity
Parent terms: is a abnormal lens morphology
Child terms with annotated genes: nuclear cataract (1)
